# Arboleda-Tham syndrome

Organism: Xenopus tropicalis
Source: Alliance of Genome Resources disease annotations
Evidence codes: IEA electronic annotation

An autosomal dominant intellectual developmental disorder that has material basis in an autosomal dominant mutation of the KAT6A gene on chromosome 8p11.21.

Associated genes (1):
- kat6a (K(lysine) acetyltransferase 6A): implicated via orthology, IEA based on KAT6A (Hsa)

Identifier: DOID:0070062
Synonyms: ARTHS; autosomal dominant intellectual disability-craniofacial anomalies-cardiac defects syndrome; autosomal dominant mental retardation 32; autosomal dominant non-syndromic intellectual disability 32; KAT6A-RELATED CONDITION; KAT6A-RELATED DISORDERS
Parent terms: is a autosomal dominant intellectual developmental disorder; is a microcephaly; is a syndrome; is a Multiple Abnormalities; is a Developmental Disabilities
